MLL3/4 complex
Caenorhabditis elegans, Gene Ontology annotations

A protein complex that can methylate lysine-4 of histone H3, and which contains either of the protein subunits MLL3 or MLL4 in mammals, or equivalent in other species.

Identifier: GO:0044666
Synonyms: Trr/COMPASS-like complex
Parent terms: is a histone methyltransferase complex
Aspect: cellular component
Evidence codes: IBA biological aspect of ancestor; IDA direct assay; IEA electronic annotation

Genes annotated directly (10):
- utx-1 (JmjC domain-containing protein): part of, IDA PMID:22570628; IBA
- jmjd-3.2 (JmjC domain-containing protein): part of, IBA
- pis-1 (PAX-interacting protein 1): part of, IDA PMID:22570628; IBA
- wdr-5.1 (WD repeat-containing protein wdr-5.1): part of, IDA PMID:22570628; IEA
- set-16 (PHD-type domain-containing protein): part of, IDA PMID:22570628; IBA
- rbbp-5 (Retinoblastoma-binding protein homolog 5): part of, IDA PMID:22570628
- wdr-5.2 (WD repeat-containing protein wdr-5.2): part of, IEA
- jmjd-3.1 (JmjC domain-containing protein;Lysine-specific demethylase jmjd-3.1): part of, IBA
- wdr-5.3 (WD repeat-containing protein wdr-5.3): part of, IDA PMID:22570628; IEA
- jmjd-3.3 (JmjC domain-containing protein): part of, IBA
